nucleotide-excision repair factor 3 complex
Arabidopsis thaliana, Gene Ontology annotations

One of several protein complexes involved in nucleotide-excision repair; possesses endodeoxynuclease and DNA helicase activities. In S. cerevisiae, it is composed of Rad2p and the core TFIIH-Ssl2p complex (core TFIIH is composed of Rad3p, Tfb1p, Tfb2p, Ssl1p, Tfb4p and Tfb5p. Note that Ssl2p is also called Rad25p).

Identifier: GO:0000112
Synonyms: NEF3 complex
Parent terms: is a nucleotide-excision repair complex
Aspect: cellular component
Evidence codes: IBA biological aspect of ancestor

Genes annotated directly (3):
- XPB2 (homolog of Xeroderma pigmentosum complementation group B 2): part of, IBA
- UVH3 (5'-3' exonuclease family protein): part of, IBA
- XPB1 (DNA repair helicase XPB1-like protein): part of, IBA
